Organism: Saccharomyces cerevisiae S288C
Source: Gene Ontology annotations
Aspect: molecular function
Evidence codes: EXP inferred from experiment; IBA biological aspect of ancestor; IDA direct assay; IEA electronic annotation

Genes annotated directly (1):
- NCP1: enables, EXP PMID:11485306; IDA (has input ERG11) PMID:9087488; EXP PMID:9368374; EXP PMID:9468503; 2 more

GO term: NADPH-hemoprotein reductase activity
Catalysis of the reaction: NADPH + H+ + n oxidized hemoprotein = NADP+ + n reduced hemoprotein.
Identifier: GO:0003958
Synonyms: NADPH-ferrihemoprotein reductase activity; NADPH:cytochrome c reductase activity; NADPH:cytochrome P450 reductase activity
Parent terms: is a oxidoreductase activity, acting on NAD(P)H, heme protein as acceptor
